Organism: Homo sapiens
Source: Harmonizome dataset Tabula Sapiens Gene-Cell Associations
Set type: cell type
Association: gene-cell type associations by differential expression of gene across cell types
Measurement: gene expression by RNA-seq

Genes (100):
GNLY, CTSW, SCX, GZMB, KRT86, GAPDHS, B4GALNT1, GOLGA8O, TNFRSF18, KLRC1, NKG7, KIR2DL4, TMIGD2, GZMA, PIK3R6, IL2RB, SLA2, ITGAD, CD7, SH2D1B, ADGRG3, ITGAX, AFAP1L2, DRAXIN, NCAM1,
FSD1, OR10G3, BCO2, TTN, PRPS2, MCTP2, ENO3, KLRD1, UBASH3B, TPM1, POPDC2, MMP11, SYTL3, HACD1, PEBP4, SH2D2A, LAIR2, NREP, KRT81, FITM1, NRL, LAMP3, KHK, ITGB1BP2, PDE6A,
AMY2B, CUBN, KLK1, CTRL, CSTB, RPRML, ACP5, PYGM, GHRL, PDZK1, APOBEC3H, CLIC3, TMEM38A, BAMBI, MLLT11, CHST12, APOC1, SLC25A4, LAPTM4B, PRKX, KIF26B, ILDR2, EMC10, OBSCN, PFKP,
AKR1B1, CRYAB, GSTM3, LPCAT1, SPINK2, CRX, CPS1, HOPX, CCL18, KLHL31, COTL1, ALDH1B1, PRSS3, CMBL, SAMD3, ABCG2, SLC3A1, PEG10, CRYL1, AKAP5, GCHFR, SLC16A4, ISYNA1, HHIP, SNTA1

Gene set: Uterus-nk cell
nk cell from uterus associated with CL_0000623 (Tabula Sapiens)
